Organism: Homo sapiens
Source: Enrichr library lncHUB lncRNA Co-Expression
Set type: genes whose expression correlates most with the named gene across public RNA-seq samples
Resource: https://amp.pharm.mssm.edu/lnchub/

Genes (100):
- ASB18 (ankyrin repeat and SOCS box containing 18)
- C10orf67 (chromosome 10 open reading frame 67)
- C20orf173 (chromosome 20 open reading frame 173)
- C20orf203 (chromosome 20 open reading frame 203)
- CATSPER4 (cation channel sperm associated 4)
- CBLL2 (Cbl proto-oncogene like 2)
- CCT8L2 (chaperonin containing TCP1 subunit 8 like 2)
- CD160 (CD160 molecule)
- CMTM1 (CKLF like MARVEL transmembrane domain containing 1)
- CRX (cone-rod homeobox)
- CST8 (cystatin 8)
- CYLC2 (cylicin 2)
- DAND5 (DAN domain BMP antagonist family member 5)
- DAOA (D-amino acid oxidase activator)
- DEFB105A (defensin beta 105A)
- DEFB118 (defensin beta 118)
- DEPDC4 (DEP domain containing 4)
- DKKL1 (dickkopf like acrosomal protein 1)
- DUSP19 (dual specificity phosphatase 19)
- EXD1 (exonuclease 3'-5' domain containing 1)
- FAM221B (family with sequence similarity 221 member B)
- FBXO48 (F-box protein 48)
- FGF23 (fibroblast growth factor 23)
- GALNTL5 (polypeptide N-acetylgalactosaminyltransferase like 5)
- GJD4 (gap junction protein delta 4)
- GLT6D1 (glycosyltransferase 6 domain containing 1)
- GOLGA6A (golgin A6 family member A)
- GOLGA6B (golgin A6 family member B)
- GOLGA6C (golgin A6 family member C)
- GOLGA6D (golgin A6 family member D)
- GOLGA6L2 (golgin A6 family like 2)
- GOLGA8F (golgin A8 family member F)
- GOLGA8G (golgin A8 family member G)
- GSTT4 (glutathione S-transferase theta 4)
- IL23R (interleukin 23 receptor)
- KCNJ14 (potassium inwardly rectifying channel subfamily J member 14)
- KIR3DX1 (killer cell immunoglobulin like receptor, three Ig domains X1 (pseudogene))
- LRRC69 (leucine rich repeat containing 69)
- LRRC74B (leucine rich repeat containing 74B)
- LYPD4 (LY6/PLAUR domain containing 4)
- MBTD1 (mbt domain containing 1)
- MINAR2 (membrane integral NOTCH2 associated receptor 2)
- MIP (major intrinsic protein of lens fiber)
- MSANTD1 (Myb/SANT DNA binding domain containing 1)
- NCR1 (natural cytotoxicity triggering receptor 1)
- NEK5 (NIMA related kinase 5)
- NFILZ (NFIL3 like basic leucine zipper)
- NME1-NME2 (NME1-NME2 readthrough)
- NME2 (NME/NM23 nucleoside diphosphate kinase 2)
- NTMT2 (N-terminal Xaa-Pro-Lys N-methyltransferase 2)
- OR10K1 (olfactory receptor family 10 subfamily K member 1)
- OR10K2 (olfactory receptor family 10 subfamily K member 2)
- OR1J1 (olfactory receptor family 1 subfamily J member 1)
- OR2AT4 (olfactory receptor family 2 subfamily AT member 4)
- OR2B3 (olfactory receptor family 2 subfamily B member 3)
- OR4C5 (olfactory receptor family 4 subfamily C member 5)
- OR4K2 (olfactory receptor family 4 subfamily K member 2)
- OR5A1 (olfactory receptor family 5 subfamily A member 1)
- OR5AP2 (olfactory receptor family 5 subfamily AP member 2)
- OR5C1 (olfactory receptor family 5 subfamily C member 1)
- OR5W2 (olfactory receptor family 5 subfamily W member 2)
- OR6C65 (olfactory receptor family 6 subfamily C member 65)
- OR6C76 (olfactory receptor family 6 subfamily C member 76)
- OR6S1 (olfactory receptor family 6 subfamily S member 1)
- OR7A17 (olfactory receptor family 7 subfamily A member 17)
- OR8K1 (olfactory receptor family 8 subfamily K member 1)
- OR9Q1 (olfactory receptor family 9 subfamily Q member 1)
- PCDHB1 (protocadherin beta 1)
- PPP5D1P (PPP5 tetratricopeptide repeat domain containing 1, pseudogene)
- PRAMEF18 (PRAME family member 18)
- PROP1 (PROP paired-like homeobox 1)
- PRSS37 (serine protease 37)
- RBMX2 (RNA binding motif protein X-linked 2)
- RTP1 (receptor transporter protein 1)
- SEC14L3 (SEC14 like lipid binding 3)
- SHOX (SHOX homeobox)
- SKIDA1 (SKI/DACH domain containing 1)
- SLC19A4P (solute carrier family 19 member 4, pseudogene)
- SLC35G3 (solute carrier family 35 member G3)
- SLC35G4 (solute carrier family 35 member G4)
- SLC35G5 (solute carrier family 35 member G5)
- SPATA3 (spermatogenesis associated 3)
- SPATA31D4 (SPATA31 subfamily D member 4)
- SREK1IP1 (SREK1 interacting protein 1)
- STPG2 (sperm tail PG-rich repeat containing 2)
- TAAR5 (trace amine associated receptor 5)
- TEKTL1 (tektin like 1)
- TERB1 (telomere repeat binding bouquet formation protein 1)
- TEX51 (testis expressed 51)
- TEX54 (testis expressed 54)
- TMEM225 (transmembrane protein 225)
- TMEM271 (transmembrane protein 271)
- TMPRSS12 (transmembrane serine protease 12)
- TRIM64C (tripartite motif containing 64C)
- TRIM75 (tripartite motif containing 75)
- UBE3D (ubiquitin protein ligase E3D)
- UTP18 (UTP18 small subunit processome component)
- XPNPEP3 (X-prolyl aminopeptidase 3)
- ZAN (zonadhesin)
- ZIM3 (zinc finger imprinted 3)

Gene list: LINC02071
